Disease: retinitis pigmentosa 45
Species: Drosophila melanogaster
Database: Alliance of Genome Resources disease annotations
Description: A retinitis pigmentosa that has material basis in mutation in the CNGB1 gene on chromosome 16q13.
Identifier: DOID:0110402
Synonyms: CNGB1-RELATED CONDITION; CNGB1-RELATED DISORDERS; CNGB1-RELATED RETINOPATHY; RP45
Parent terms: is a autosomal recessive disease; is a retinitis pigmentosa
Evidence codes: IEA electronic annotation

Associated genes (1):
- CngB (Cyclic nucleotide-gated ion channel subunit B): implicated via orthology, IEA based on CNGB1 (Hsa)
